Organism: Homo sapiens
Source: Harmonizome dataset CCLE Cell Line Gene Expression Profiles
Set type: cell line
Association: gene-cell line associations by differential expression of gene across cell lines
Measurement: gene expression by microarray

High expression (666):
LINC00545, MYCN, PTPRT, GRIK4, RSPO4, BRSK2, VMA22, FAM114A2, CHRNA10, ART5, NRG2, DSCAML1, OMG, NEB, TEX26-AS1, KBTBD6, ACBD6, RASD2, HNRNPUL2, B4GALNT4, LOC100506797, AZGP1P1, ZNF428, IL17RB, ESPN,
IRAG2, SRL, ARL5A, IL13RA1, HSPA4L, CRYM, MIR9-1HG, NAP1L4, NT5DC2, AVIL, RBM38, RNF26, DPYSL3, CERS6, BMX, EIF1B, KCNQ4, C15orf61, PAFAH1B3, GDI1, KIF1A, REXO2, PSD2, MNX1, PP12719,
POU2F3, SH2D6, POU2AF2, CPB1, HMX2, EPHA10, IMP4, SLC17A8, LRMDA, GRK5, KDM4A, THYN1, TOR3A, USP28, HRAS, NFRKB, TAMALIN, PUS3, PYGO2, ZNF775, HOXC4, PTPN18, BLM, SPINDOC, PITRM1,
FAT3, GNG13, FAM124A, SLC35F4, TRPM5, KMT2A, KLHDC7A, DGKZ, GPR12, CYP2E1, CDH23, PNMA1, DLGAP2, ACADSB, ANKRD13B, ARMH4, FXYD6, H2AX, CHEK1, PPP2R1A, VBP1, TMPRSS3, ETV2, STAU2, HPCA,
SYP, MYCNOS, TNFSF8, MLXIP, C8orf82, ASCL2, TAS1R1, NBAS, TMEM266, SLC25A39, TECTA, NFYC, VPS26B, SYT5, COX5A, ATP1A1, UBE2Q1, KBTBD7, CCSER1, GLRA2, PLA2G4A, SLC37A4, MAZ, TMEM25, MACROD1,
RBM4B, KRT2, ERI3, FOXN4, EMD, LY6H, ZW10, SCML2, EXOC3L1, GRIK2, STK38, MYOZ3, CNPY1, HOXC12, SC5D, APOO, CNOT3, ACVR1B, DDX1, PRPF3, ITPRID1, IGSF21, UBE2QL1, MT3, NCK2,
KLHL2, FAM3B, ZBTB44, UBL4A, CSTF3, DLAT, WASF1, AKT2, CHN2, USF2, SAC3D1, MAP7D2, ARHGAP20, ACAD8, TNFRSF25, PURA, KCNK7, SNAPC3, ENSA, SCGB2A1, PRPF31, CCT3, APBB2, APBB1, SYT6,
C2CD2L, LOC100294362, LYPLA1, NMNAT2, CIART, DIXDC1, CACNA2D2, AGO3, LTAP1, NRGN, COP1, HAGLR, SLC26A9, GATAD2B, PIGS, TMEM198, ATP6V0E2, ZNF302, CALM3, SYN1, TENM4, PRUNE1, ASMT, HOXD3, TMEM74B,
CD81, MAPK8IP1, MANEAL, COX8A, SEZ6, SCN3B, MTNR1A, ACTL6B, PGCKA1, RBM8A, PDCL2, C1orf122, UCK2, TNP2, ELK1, ASTN2, ACAD9, HNRNPA0, RHBDL1, LOC100147773, PATZ1, TPR, KRT31, DCHS2, SRSF8,
DLG2, IFT122, NAB1, ARHGAP32, TRIM36, ANKDD1A, NDUFA3, LENG1, RCBTB1, TP53AIP1, SDHAF1, LRRC41, ILF2, CACNA1B, HINFP, ARPC5, REPS2, PTS, CDKN1C, PAGR1, PUM1, ARHGEF19, TMEM145, ZNF580, FAM20B,
B3GAT1, ZFR2, HOXD1, MRPS15, EFNA3, MRO, SCN4B, FIZ1, BUB3, AK9, AADACL2, DNAL1, CCDC106, RBBP7, MRPS14, MELTF, NXPH4, NLK, DDX25, LRFN4, IFT46, RAMP1, ENHO, SMG7, TBCB,
OTUB1, EPHB3, POU3F1, SF3A3, KCNJ4, FLAD1, RAC3, DEXI, TSEN34, MYB, ACYP1, BRCC3, VPS72, JPH3, YRDC, POLR2G, HERC2, MAPK8IP2, PDE2A, CASQ2, PBXIP1, ZCCHC17, POLR2I, PODXL2, SAP18,
UCKL1, CHRM4, TFAP2E, FAM184B, LHFPL5, TFDP1, TMEM132C, PLA2G12A, AMER2, RNF220, WNK2, CHD1L, CUL5, PAK6, C11orf16, EN2, RAB11FIP4, TDRKH, PARP6, VEGFB, KIT, MCM2, PCP4L1, MZT1, HOXC5,
MORC2-AS1, PDZRN3, LINC02381, PIP5K1A, OVOL1, DUSP28, FGF12, ZMYM2, PLPPR1, MAST2, PRB4, FAM171A2, CYRIA, FGF13, PRKX, TP53I13, ARCN1, OTUD7A, RAB39A, RASSF6, PLCB3, MTUS2, ERICH6, KCNJ5-AS1, CLSTN2,
HNRNPR, RIMBP2, FIMP1, PMF1, DRD2, NDUFB6, B4GALT2, NIPSNAP2, IGSF9, CASP6, RPS6KA6, OVOL2, TSLIG3B, CLK2, ARHGEF4, KCNQ1, HOXC6, NHLH2, RGL1, PIGM, ATP6V0B, CBFA2T2, OAZ2, UBE4A, SLC33A2,
ETV7, ELFN2, KAZN, KRT40, CHRNB2, DENND4C, BANF1, HCN3, PAK3, STRN4, MEAF6, ZNF385D, PDZD4, REPIN1, UTP11, CHDH, HOXC10, CDCA8, RUNDC3A, NASP, GFI1B, LAGE3, BICDL1, DDB1, APH1A,
HES2, RFPL1S, DUSP23, AASS, ARHGEF12, KHDC4, H1-10, AFP, REC8, COPS6, HRH3, RFC3, ISM2, ASH1L, ZFHX2, BAP1, KIFC1, ATP5MG, HS3ST4, LRAT, LILRB1, HS6ST3, MUC6, GLB1L2, NCAPD3,
FIBP, ST6GALNAC3, PRCC, TLX1, FMC1, NAA16, ELF2, UQCC5, NISCH, USPL1, ALG9, CLC, FAM89B, ACRV1, TIGD3, LRP3, TP73, TIMM8B, NDUFS5, UBTF, TAFAZZIN, CKB, MCF2L-AS1, EN1, L3MBTL4,
PDCD2L, BCL9, ADARB2, TMEM218, ZNF713, GNL2, ABCB9, PPIH, HDGF, LINC00294, ZNF503-AS2, DCUN1D5, SLC26A8, PDZD7, AKAP17A, IGKV4-1, ANKRD65, FAM184A, FAM222A, CWC15, EI24, MSANTD4, BARX1, PDCD5, PKNOX1,
CORO2B, SLC18A3, CELF1, HOTAIRM1, APLP1, ZNF677, PLEKHB1, DLGAP3, FOXRED1, UBAP2L, ENTREP3, AP2A2, OLIG1, KLHDC3, PPP1R7, GIT1, FEN1, TBC1D30, COXFA4L2, POLD2, MARK3, RFC5, TBC1D9, MTX2, YBX2,
GNB2, SMG5, NEURL1B, CRYBA2, STK39, ELOVL2, DKC1, HOXA2, KCNJ11, KAT2B, ITPR2, VWDE, CEP350, KCNMB4, MDK, TRPT1, HES6, BUD13, PCP4, LOC100505478, TSSC4, CHAT, NMNAT3, BRF1, LRRC8B,
JAM3, SLC29A2, PAX1, IGSF5, HNRNPA3, NWD2, AMELY, PRKAB2, LOC100505920, PPP1R14C, FAM50A, USP21, YY1AP1, ODC1, TFF3, VPS45, NME8, HOXC9, BTN1A1, LRRC56, CHTOP, DMAP1, KCNQ2, SSRP1, MEGF11,
AZGP1, GNB1, SIGIRR, IMMP1L, CDC50B, RGS13, NDUFB11, DPM3, HOXD11, ZMYND10, UGT8, SYNE4, CAPN10, C2CD4C, IRF2BP1, LGALS14, BMP7, EYA2, TAOK2, TADA1, CASZ1, PCIF1, KLHDC9, PAAF1, TUBG2,
ZRSR2, PELI2, GDAP1L1, OLIG2, H1-0, GPR137, AMER3, CABP1, KIF25-AS1, ALDH9A1, KDM1A, IVNS1ABP, B3GAT1-DT, SCN1A, TRMT1L, FAM110A, CDKN2D, PMVK, ZNF662, PIDD1, SETDB1, ZNF667, HUWE1, RBM15B, MATR3,
ZBTB8B, MAP2K5, FEV, CHD6, ADGRB2, THTPA, NSG1, CSTPP1, MEX3A, RUVBL1, SV2A, INSM2, NSUN5P1, NKAIN1, POGZ, VWA5B2, ATP6AP1, MPC2, OSBP, NMU, RIC3, TSTD1, AGAP1, PROX1, MSH2,
ADCYAP1R1, CENATAC, ACO1, SH3GL3, ATG4B, ZNF765, SBK1, CTPS1, ZCCHC12, SLC25A22, CLCN4, MYOM2, TBC1D2B, PHKA1, GARIN5A, CPT1A, MDH2, KISS1R, CLRN3, SGIP1, NPAT, ZNF214, SLC1A2, ASPA, ENPP4,
DPYSL4, MIR17HG, ATP1A3, HOXC11, DGKI, TLCD3B, MEDAG, NEFH, IFT172, LOC441179, SIRAL1, MYRIP, UQCC3, CHST4, SUCLA2, YPEL2

Low expression (323):
EPS15 OR52D1 ABRA C4orf54 TMEM39A LCAT RTL3 POLK KRTAP9-3 KPNA4 IARS2 HEATR1 SLC71A2 NEK7 ANGEL2 IL36A ATP6V0E1 SAMD3 LOC100506431 RPL31 WWOX LOC100505570 ADAMTS15 BEST3 TNIP3
CH25H WDR26 GALNT1 IL6ST HEXA-AS1 OSBPL3 MBLAC2 KRTAP7-1 OR7D2 COX15 SLC5A12 BTD MMP12 HAUS4 POFUT2 USO1 PGLYRP1 CTBS MEOX1 IFFO2 AADAC CNTD1 GBP5 PBX3 SLC30A5
PRAM1 FCRL2 ABRAXAS1 TM2D2 FNIP1 H2BC3 SAR1A FCAMR ELK4 FBXL17 LOC442028 ZAR1 MTR MCU TFB2M EXOC8 DNAJC13 PYROXD2 SPNS3 TOR1B S100A7A MYL12A TNFRSF11B PPARGC1A FAM133A
IL10RB ITPRID2 LONP2 ANXA2P3 IGF2BP2-AS1 PWRN1 RAP2B PRKCE MAN2A1 CD248 PIK3C3 IGHV1-46 CRYBG3 HGSNAT SNX17 ITPR3 RPS6KA3 SIN3B HCN1 AOC3 FAM24A CALCR SETX SEC24D CNIH4
FCER2 COL6A6 ABCC10 H2AC16 FZD8 AGA GABARAPL3 APOL2 LATS2 SACK1C WBP1L GPR101 SHISA5 LOC100507221 LOC100506286 RIC1 DRAM1 TTC16 PELO GPR15LG HDDC2 ACBD3 NAT1 STYX CLDN8
MSN MUL1 TSPAN10 RSPO2 KLF6 LIN54 SP100 ATP6V0D2 SLC38A7 ARHGEF18 C7 RNF112 DORIP1 CRTAP EIF4G3 TACR2 LOC100131691 CBX3P2 DOCK5 MUCL1 IL13 DPH5 ALG1 GUCD1 STAT2
NFKB1 UTS2B CATSPERD TRMO WDR36 GPD1 UTP15 NR5A2 TGFBR2 CDK7 CCND2 FAM114A1 TIMMDC1 TCTN3 INVS RILPL2 CMTR2 HEXB CAPS2 ZNF597 NMBR DYNC2I1 MBTPS1 TXNDC12 VTI1A
CDK9 MPG INSYN2A BRINP2 CIMIP1 FBXO28 PIGG GAPVD1 IGF1 HAS3 ADCY7 EFCAB14 TMEM116 ATXN1L SNAP47 SSR1 EPHA5 SUGT1P3 RS1 RFT1 TOR1A ERMAP HTR2A PLEKHS1 BICD2
SETD9 OGFOD1 ERAP1 EEF1AKMT3 CACNA1H TMEM184C PCDH15 KCNA7 TCP11 RNF135 TNFAIP8 LOC730236 NKAPL MOBP CDC73 DDIT4L NXNL2 H4C1 CHRD CACNG1 SFT2D1 ABCB5 DNAJB14 SIX6 LINC00475
NLRP3 TLR10 AR ZIM3 GOLGA1 JMJD1C MATN3 PLEKHA2 PRKG1 LINC00163 GOLGA2 CA4 LOC100506014 LOC200772 ZBTB7C-AS2 RAB3GAP2 MYC ATP2C1 EOGT MAPKAPK2 SPCS3 TRAV17 OTOR GTF2E2 HK2
NPC1 TMEM35B TRIM32 MC3R LOC100507507 DDOST RTP1 ZDHHC7 ANXA2P2 SEC24A KLK3 SLC30A7 BCL2L13 TRDV3 SUCLG2 LRRC63 ERBIN KCNJ10 OR51E2 DMRTC2 CCIN KCNE4 ANKRD26 FAM169BP UNC50
BDH2 RUFY2 DNAJC25 EPB41L2 GYPA TCP11L2 PPIB NDEL1 SGCA GALR2 NGFR UPK3A GCM2 MCMDC2 SQOR DECR1 IGLV3-19 IKBIP ABITRAM FRS2 DELEC1 LINC00189 ZCCHC9 SLC12A3 FAF2
FBXL9P GLUD1 L3HYPDH GADD45B EPPIN ERG PJA2 CPOX CSNK1A1P1 OSM EIF2D MIOS ATR HEPACAM MRPS16 GUCY1A1 CFAP43 ADI1 DNAJC10 ITPRIPL2 HELQ TXLNB IRAK2

Gene list: NCIH526
Human small cell lung cancer cell line; established from a 55 years old caucasian male. (BRENDA Tissue and Enzyme Source Ontology, BTO_0005366)
